# PMC7924267-media-21.xlsx-up 2-Feature

Organism: Homo sapiens
Source: Enrichr library Rummagene signatures
Set type: gene sets mined from supplementary tables of open-access papers
Resource: https://rummagene.com/

Labelled up (1299):
DENND4A, USP13, EDEM3, GLUD2, CBX7, CAV2, SMPD3, MICB, GRIA4, MTMR2, FKBP5, NCALD, BCR, CSPP1, RUNDC1, GABBR2, STN1, CFDP1, YPEL4, POT1, CCL28, NAIP, SORBS3, CHAD, GBE1,
CCDC73, DNAH11, KALRN, ADGRF5, TSC1, BBX, CYREN, DMTF1, MBNL2, EGFR, RTN1, CELF4, RYBP, ARHGEF12, RELCH, AIG1, SETD4, CHFR, TSPAN12, DIP2B, GLIS2, SPARCL1, KLHL5, MAPRE2, ADGRD1,
PCNX4, OSBPL1A, AGAP1, BIRC3, PATL2, SLC12A2, KIF3A, CRADD, GAS2L3, GDF15, LETM2, ADAMTSL2, GRIN2A, BCL2L13, FAM24A, RFX3, RAPGEF5, NLK, AUTS2, MYOZ2, CSTF2, NRP1, MBNL1, RALA, TPO,
THADA, GULP1, GALNT1, ARID2, SLC44A1, PCDH1, IFT140, TUBD1, DST, ZFYVE28, SFXN3, CTBP2, SGK1, FADS3, RABGAP1L, DDX60, CPED1, AKAP11, FOXO3, ELL2, SLC2A9, SPATA6, STC2, CEP128, ALS2CL,
RFX7, FRMD5, QKI, BICD2, OGA, TP63, TBC1D20, CCDC92, DMPK, XPC, CPEB4, COL25A1, NFIX, SPATS2L, ADAMTS10, SHROOM2, TNRC6B, ERMP1, HSPA4L, ARHGAP31, TBX2, SP4, P2RX7, OTUD7A, PPP3CC,
RAI14, TSPAN14, DUSP19, SPG11, TMTC3, TJP1, DNAL1, DYNC2LI1, KDM3A, TUSC3, TMEM94, THRA, METTL15P1, GAB4, HS3ST3A1, ZNF708, ROBO2, KBTBD3, R3HCC1L, VPS13C, RSAD2, WDR20, PAPSS2, LRRC37A3, CLIC5,
IL21R, LRRC49, MANBA, RGS9, WWOX, BMPR2, HTT, ZBTB46, NCKIPSD, TBC1D1, LARP6, TTC3, SESN1, TCAF2C, OAS1, NEDD9, KIAA1671, SCIN, EPN2, SH2D3C, PLXNC1, PAM, LUZP1, YARS1, FBXO8,
FAS, MAP4K5, TMOD2, PHF21A, BTNL9, PAWR, KCNN2, SYNPO2, DENND2B, ARMCX4, CALCOCO2, ACVRL1, IGF2R, GTPBP2, TGFBR3, AASS, LMBR1, STON1-GTF2A1L, MAPK1, OBSCN, HIPK2, F2RL3, GPR68, RARB, ITGA3,
BAIAP2, N4BP2L2, HNRNPLL, SLK, CA2, GATA2, TMEM9B, ZDHHC14, LCA5, TLE1, MYZAP, ETS1, EPC1, OR9Q1, SLC27A3, RAB28, PARP14, SLC14A1, HECW2, AMY2B, MTIF3, MON2, THRB, SEMA3C, ARID3A,
REC8, HDAC5, LNX2, IRF1, HSD17B12, ENO2, TNFRSF11B, TDP2, ZDHHC20, CYB5R4, TRIM56, LOXL2, PDCD6IP, TTC12, ANKAR, LMBRD1, TCAF2, GNG7, ZNFX1, SLCO3A1, TCF7, VEGFD, RTP4, NUMB, PDE1C,
SUCLG2, MAML2, NHERF2, C2CD4C, FBXO7, C1GALT1, PEX5L, ZBTB16, LPIN2, SGMS1, RNF213, CILK1, NDNF, WRNIP1, WDR19, TNR, PALD1, ZNF732, MAPKAP1, HERC3, NETO2, PDZK1P1, ADCY2, TMEM140, RNPEP,
SLC22A23, KIF21A, APP, H6PD, PCMTD1, TGFBR1, ZC3H12C, CCDC91, WDR7, CRPPA, SMYD3, KIDINS220, RMC1, EXPH5, VCL, FAF1, ELAPOR2, NOXRED1, HIVEP2, SEC22C, ASNS, SLC9A9, SECISBP2, RCOR3, SH3RF3,
MEGF11, NTNG2, ZNF716, SPART, WDR41, CDKN2A, GSTT2, WASF2, KLF9, EEPD1, ZNF710, VASN, UACA, CLOCK, XAF1, HERC1, SON, MMEL1, PKN1, TMEM47, RBMS1, PDCD1LG2, COMTD1, DUSP22, TMEM67,
TACC2, TXNRD1, FZD3, KHDRBS3, MAP4, LPIN1, LAMA5, LYPLAL1, VAT1, GUK1, MARVELD2, EDIL3, BCL2L1, SYNM, STPG2, PML, STARD13, VPS13B, TDRKH, PREX1, ZEB1, BRD10, RASSF8, MYO6, SLC10A7,
AP3M2, METTL15, ALKBH1, ARHGAP26, ACBD4, LRRC28, GNA13, ITIH5, ITGA1, PIP5K1B, TLR3, PRRG4, ATP2C1, TCF12, IMMP2L, PKP2, FBXL3, LRRC4B, TSPAN15, MSANTD4, SOX10, ITFG1, ITGA4, MTPAP, BBS9,
PSMF1, USP12, DTNA, PIK3IP1, COX17, MIPEP, PARP9, MED13L, RNF152, IFT81, EEA1, TYRO3, ZNF490, MICU1, BEND4, SLCO4A1, JAK2, GOT1, GLP1R, AOPEP, DPYD, MAP4K2, RAD9A, JMJD1C, DHRS3,
ADGRG6, ARHGAP12, PMEPA1, BMP2, ASCC3, TBXAS1, NOX4, SP100, TRIM33, CWF19L2, FBXO32, ATG5, AAGAB, NFIA, CSF1, ART1, COQ8A, TXLNB, FUT1, PSMA1, SEC14L1, PTGR3, MPPE1, SLC39A11, CPM,
AFMID, NEDD4L, CBFA2T3, MAX, ADRB1, PRKCE, BCAS3, TOGARAM1, ZNF521, AQP1, NRG4, PSEN2, UMAD1, APBB2, VTI1A, SCLT1, CABYR, KCTD2, RASAL2, SEMA7A, SMIM14, DET1, NEURL1B, CALD1, MAU2,
VPS41, MKNK1, CHD5, TSEN15, ADARB1, SLC30A9, WDFY1, KCNJ1, TCTN2, FBXL18, RASSF2, CYRIA, EPB41L2, MXD4, SCARB1, FARS2, CD9, DYNC2H1, CHRM3, SPTBN1, NUAK2, POLR2F, DNM3, COBLL1, CORO2B,
FNDC3A, NTN4, RGS6, RNLS, FSTL4, IBA57, MYLK4, CASP1, ARMC2, CAPZA2, SLC6A15, PPEF1, STX7, KIAA1217, DNPEP, DEXI, CCNH, GSTT2B, ZNF397, SLC2A1, APOL2, KANSL1, RBFOX2, ADCY6, FLT1,
MEF2A, CHCHD3, PRDM1, LMO7, KCNQ1, DIPK2B, PICALM, ZNF532, PDZD8, ACE, ZNF827, TAB1, RCSD1, DOCK9, PPM1A, PLA2G4C, SLC2A13, ABLIM1, CYLD, VAV3, XKRX, FTO, TRIB3, AR, SCUBE1,
SLC2A12, USP46, MAGI2, CROT, TMCC1, ULK3, CCPG1, FGF12, NRK, SHANK3, NUB1, MSN, GALNT14, ZC3HAV1L, ZBTB20, ENKD1, TOLLIP, WNT5B, ZMIZ1, PLAG1, ZSWIM6, LYPD6B, GLRA3, BRAF, PPP1R21,
DPY19L3, HIP1, CFAP91, TMEM204, ME1, SQOR, STARD8, ASIC2, KCTD3, EGFL7, PLAU, CYB5A, C2CD5, PRX, LYSMD4, TPCN1, NIN, NOX1, RFLNB, KIF13A, LRRC37A2, DENND1A, CFLAR, FNIP2, CCDC85C,
TRNP1, GDAP1, MAPKAPK5, HLA-DQA1, ZNF728, ZNRF1, APOL4, HID1, OR1L8, LOXHD1, DOCK4, RPS6KA2, MAN2A1, SMCHD1, CFAP44, KANSL1L, WDR27, CCDC175, CCDC150, SUMF1, NLRC5, ILK, ESYT2, NEDD4, WARS1,
AKAP10, PID1, GBP1, CTNND1, FLT4, VPS53, ESR2, LMBRD2, TPK1, NEK3, STXBP6, EML1, ZNF407, EHD3, U2SURP, ZNF569, KLKB1, GALNT18, PCGF5, CD83, OTOGL, WDPCP, TPTEP2-CSNK1E, TDRD7, HLA-DOA,
ANKRA2, NRG3, XRN1, HERC4, VAPB, CHL1, RHOBTB1, TRIM26, BCAR3, KAT2B, KLF7, SSBP2, ITGB5, ZCCHC14, IL4R, MEIS1, SH3BP5, CYFIP1, RAPGEFL1, KLK4, DCAF7, STARD4, LHFPL6, AFF1, MPHOSPH8,
MDGA2, ERC1, MSI2, SGSM1, LRRFIP1, USP53, TBC1D2, TRPC1, ARHGAP29, DIS3L2, LRRN1, KITLG, CCNB3, POF1B, DNAJC1, TMCC2, EML5, IL1RAPL1, PLEKHM3, SAMD9L, WBP4, TSPAN4, PLXNA2, FOXF1, TBC1D22A,
ELOVL7, CUL4A, KMT2A, PCED1B, EXOC1, GLIPR1L1, RNF38, PDGFB, ROBO4, CA8, SLFN11, GLS, IL15, PRKCH, SLC25A13, SEPTIN10, TGFB2, RAD51B, NCKAP1, EFL1, TMEM135, KIAA1328, DYNC2I1, CARS1, SEPTIN4,
SLC36A1, BRIP1, UBE2Q2, MCC, ZNF362, IGF1R, LAYN, SYT11, CRBN, DCBLD1, SPON2, CD82, PPM1H, XPOT, ATP2B4, ZNF90, RARS2, CAPN2, TBC1D5, IMPG1, DYM, GTF2H2C_2, PLEKHA1, FAM111A, USP9Y,
FERMT2, STK4, IFNGR1, PNPLA7, ZER1, RGL3, TNXA, STAG1, PDE8A, SIPA1L2, CACNA2D1, EFCC1, TMEM184B, TFB1M, ARL6, ITPRID1, AMY1B, CASKIN2, TBC1D32, SNRK, SCN2A, SLAIN1, PRELID2, MBOAT2, MTERF4,
MALT1, SETD7, PHF10, STON1, TAF7, KLK1, EDA2R, PPFIBP1, SNTB1, ENPP1, GCLM, RASA1, CYB561, APOL3, LRP1B, CDKAL1, DAPK3, PLCD1, SLC2A10, CUL5, SYNE1, RNF115, DACH1, EPHA3, FHIP2A,
PLS3, SOSTDC1, SH3BP4, APLN, TRAF6, CDC14A, ZNF117, INPP5A, SMURF2, ANKMY2, GBP2, CPQ, PAG1, ARFGEF1, OGFR, PLAGL1, MAFK, XRRA1, PDZRN3, FER, CEP120, FBXO22, ARAP2, ZFAND6, PDCL,
FBXO25, ADCY9, SLITRK2, PRRG3, NDEL1, SH3RF1, STAT4, MRPS9, MAPK10, CHRM2, UVSSA, NR3C1, SULT1C2, PLCL2, ATL1, TMTC2, PITPNM2, DDB2, FAM117B, NCOA2, PRICKLE2, RCL1, TAL1, PARD3B, CDH5,
NME7, MIGA1, UBR2, B3GALNT1, SRRM2, PTPDC1, SKIL, CC2D2A, KHDRBS2, UNC13B, TMEM242, ATP10D, FAM13A, PPM1K, PACS1, EMCN, HDAC7, CADM2, EFNB1, EXOC4, CA4, CSAD, IQCH, AMN1, FOXP2,
SRD5A1, UBE2H, RPN1, IRAG2, LGR5, SEMA3E, TMEM229B, DYRK1A, IFT88, INPP5K, APOL1, SLC17A5, UBE2E1, PON2, CIITA, PXDN, GTF2H2C, NFYC, PELI2, TAF3, DYRK2, VPS26C, BBC3, KLF13, WASHC3,
IARS1, NIPSNAP3A, FGD5, SYNE2, EHBP1, CEP85L, NEURL3, SHC2, AKAP7, AGBL3, AJAP1, SLC45A2, PLAT, NDRG4, GLUD1, SEC22A, USP15, IRAK3, ARHGEF28, SERP2, RNF24, TRERF1, GHRHR, CLCN5, SIN3B,
NTRK3, PIGC, MKLN1, NR2E3, SLFN13, SLC6A16, THSD4, RMND5B, PRKG1, PHIP, SPOCK2, GTF2H2, NRG2, NSMCE2, HEY2, SORT1, AFF3, CHD6, TSKU, NUP133, ZNF429, USP54, RNF207, TBC1D19, RFX2,
PPP1R17, HIBCH, PLCL1, PREPL, DAAM1, LRRIQ1, KIAA0040, LCAT, ZNF219, ARID3B, TMEM51, SEMA3A, PARP8, CDKL1, MGAT3, PRKAB2, ZC2HC1A, GNAQ, ATG10, POPDC2, PECAM1, EFR3A, DAG1, N4BP3, STK24,
NBEAL1, CEP162, ALPK3, MACF1, RAB12, SAMD4A, JCAD, HLA-DQA2, FMNL2, CLEC4E, SCUBE3, ZNF595, CADPS2, CYP3A5, RAB1A, TRIM24, TTC17, NIPAL3, MFSD6, FRY, BOLL, NR1D2, MBP, IFIT2, GSK3B,
TNRC6A, EDA, S100A4, SYT1, IL1RAP, GRM8, FBXL4, GCOM1, DNAJC18, ENHO, RALGAPA1, IRAK2, FSD1L, ITGBL1, SAMD12, ENPP4, TMEM168, PSD3, CLYBL, MGAT5, CEP44, SESTD1, ZNF729, OCLN, AMY2A,
NTPCR, LRRC37A, RBM17, MICA, SLCO2A1, ZNF107, CAPS2, PIK3CA, MTSS1, COMMD10, ADGRL3, IRS1, ERBIN, PKIA, AFDN, STX2, SWT1, ANXA3, MYLK, TENM1, FHL1, RILPL2, CHST11, REL, ZC3H6,
POLR2M, DISP1, TMEM26, MSH4, ZNF91, KAT6A, PARP12, SUSD6, DNAAF9, ARHGAP6, MIPOL1, SRGAP1, ERICH4, R3HCC1, RAPGEF2, RIOK3, CHST1, SMTNL1, WASHC5, KIAA0232, AMY1C, MAP2K5, EBF2, ANKRD33B, NR3C2,
SPARC, TNFAIP8, TNFRSF14, ING3, ORC3, SH2D4B, FAM114A1, ATP6V0A1, DSEL, HPGD, RIN2, AFAP1L1, CLASP2, MYH9, STARD9, RBM33, PPP1R12B, PLEKHG1, ENOX2, SLC49A4, FAM227B, CNNM2, PARD3, EDNRB, NIPSNAP3B,
EPRS1, CCDC50, PARP11, REEP3, NBAS, TLE4, TANC1, C1QTNF7, BET1, PREP, TDRP, DDI2, TMOD3, ANKRD27, MPP3, DRAM1, CACNB3, PCDH11X, OSBPL6, ZFPM2, MAP2, CEP135, P4HTM, CAMKMT, ZNF718,
CDK14, FN3K, SPRED2, FRRS1, AMER2, CFAP54, PER3, SORBS1, SOS1, CDKN2B, RRAS, CCNY, STAT1, ULK4, RMND5A, RIC1, CDKL5, PRXL2B, SBF2, ZNF99, CASP7, AVIL, DCHS2, PXN, OPHN1,
LTK, CAV1, CDC42BPA, RABGAP1, SERPINB1, MCPH1, VIPR1, JDP2, STIM2, FAM24B, TNXB, NHLRC2, ERG, RAG1, HERC6, KDR, CLDN5, UPP2, RIPPLY3, CDH12, SPPL2A, PDE3B, WDR48, AUH, CASZ1,
IDO1, NOD2, XKR6, ITM2A, ILDR2, DLGAP4, ENC1, PHLPP1, STOML1, AK9, YPEL1, STPG1, NCOA3, FZD4, TMEM62, GNL1, MAK, MGAT4A, EMP2, ENTREP2, CRMP1, OPTN, TESK2, ADGRL4, PDLIM3,
PLCXD3, ADGRL2, TBX3, SEMA6A, OARD1, ARRDC2, ARHGEF3, UNC80, RGMB, ST6GALNAC3, BTBD3, GALK2, NUDT9, ZNF618, IFIT3, LRRC37B, IQUB, PTK2, BNIP3, SERPINE1, LNX1, PCDH11Y, ZNF208, VPS37A, PCDH12,
ZC3HAV1, TSHZ1, SASH1, PPP6R3, PEX3, SEC61A2, TUBA8, KIAA0319L, FAM221A, CACUL1, MATK, AMY1A, TCP11L2, GAB2, ILKAP, PCDH10, PEAK1, KLC1, AKT3, SEPTIN8, ZFHX3, KIAA0513, PDSS2, PDE5A, GHR,
CPEB3, MINDY2, ASCC1, ZNF726, NOS2, TMEM132C, RNF19A, P2RY1, OTUD7B, USP31, COLEC10, TAFA1, ATE1, GCLC, GBP3, TTYH2, CCDC191, SORBS2, RELL2, CMTM7, CHST2, PODXL, TBK1, PDZK1, TM7SF3,
ZNF366, LARP1B, QDPR, DPEP2, PAK4, CHD1L, ST8SIA4, FAXDC2, CABCOCO1, PHLDB1, HSD17B11, GLRX, ATXN3, MIDEAS, SERPINB6, SMC4, CSNK1E, KATNAL1, SIRPA, PHKB, FHAD1, RICTOR, ERO1A, KCNH5, GALNTL6,
CDH13, CSF2RB, PPCDC, RAB11A, EDN2, POU6F1, RGL1, ZFAND3, IGF2BP2, SACS, PBX1, FHIT, ZNF512, COL4A2, ACTA2, ITGA10, AP1S3, BTBD9, NMD3, CEP76, DENND4C, NES, MFSD12, BDP1

Study: PMC7924267
